Tmem220
Mus musculus, miEAA, miRTarBase mature

microRNAs (8):
mmu-miR-329-3p, mmu-miR-362-3p, mmu-miR-466f-3p, mmu-miR-466i-3p, mmu-miR-466q, mmu-miR-467f, mmu-miR-467g, mmu-miR-669c-3p
